Organism: Homo sapiens
Source: Enrichr library Rummagene kinases
Set type: gene sets mined from supplementary tables of open-access papers
Resource: https://rummagene.com/

Genes (29):
- ACTR1B (actin related protein 1B)
- ANKRD9 (ankyrin repeat domain 9)
- APCDD1 (APC down-regulated 1)
- BEND6 (BEN domain containing 6)
- CD2 (CD2 molecule)
- CDO1 (cysteine dioxygenase type 1)
- CYP27B1 (cytochrome P450 family 27 subfamily B member 1)
- ELOVL3 (ELOVL fatty acid elongase 3)
- EPHB1 (EPH receptor B1)
- GARIN5B (golgi associated RAB2 interactor family member 5B)
- ICAM4 (intercellular adhesion molecule 4 (Landsteiner-Wiener blood group))
- ITGA9 (integrin subunit alpha 9)
- KHDRBS1 (KH RNA binding domain containing, signal transduction associated 1)
- LEFTY1 (left-right determination factor 1)
- MACO1 (macoilin 1)
- MEAF6 (MYST/Esa1 associated factor 6)
- MRFAP1 (Morf4 family associated protein 1)
- MRFAP1L1 (Morf4 family associated protein 1 like 1)
- PPFIA4 (PPFI scaffold protein A4)
- SCN9A (sodium voltage-gated channel alpha subunit 9)
- SIM2 (SIM bHLH transcription factor 2)
- SNCA (synuclein alpha)
- TOM1 (target of myb1 membrane trafficking protein)
- UBAP1L (ubiquitin associated protein 1 like)
- UBE4A (ubiquitination factor E4A)
- WDR55 (WD repeat domain 55)
- WNT10A (Wnt family member 10A)
- WNT9A (Wnt family member 9A)
- ZNF536 (zinc finger protein 536)

Gene list: PMC10243915-uxad037 Suppl Supplementary Table S1B-Table s3b.pdf-388-TIE1 TIE1
Study: PMC10243915
